# lipid translocation

Organism: Danio rerio
Source: Gene Ontology annotations
Aspect: biological process
Evidence codes: IEA electronic annotation

The translocation, or flipping, of lipid molecules from one monolayer of a membrane bilayer to the opposite monolayer.

Genes annotated directly: involved in, IEA (15):
atp9a, atp10d, atp8a1, spns2, abca1a, pitpnb, abca4b, atp11b, si:cabz01083442.1, abca7, abca1b, atp11c, atp8a2, atp11a, pitpnab

Further genes annotated to more specific terms (37):
ano11, ano5a, ano5b, ano6, ano7, ano9b, atg9b, atp10a, atp10b, atp8b1, atp8b2, atp8b3, atp8b4, atp8b5a, atp8b5b, atp9b, cdc50aa, clptm1l, mfsd2aa, mfsd2ab, plscr3a, rft1, serinc5, si:ch211-71m22.1, si:ch211-71m22.3,
si:ch211-71m22.5, si:ch73-170d6.4, si:ch73-206p6.1, si:dkey-62k3.6, slc66a2, tmem41b, vmp1, xkr6a, xkr6b, xkr8.1, xkr8.2, xkr8.4

Identifier: GO:0034204
Synonyms: intramembrane lipid transfer
Parent terms: is a lipid transport; is a regulation of membrane lipid distribution
Child terms with annotated genes: glycolipid translocation (1); phospholipid translocation (36)
